Organism: Caenorhabditis elegans
Source: WormBase phenotype annotations

Genes whose perturbation gives this phenotype (3):
- lin-12 (lin-12/Notch intracellular domain): (allele) WBPaper00004710
- alg-1 (Protein argonaute-1): (allele) WBPaper00067357
- lin-3 (EGF-like domain-containing protein;Protein lin-3): (RNAi) WBPaper00031325

Phenotype: adoption of fused vulval cell fate
Vulval precursor cells forgo further cell division and fuse to the hypodermis instead of adopting their intended fate (becoming primary, secondary or tertiary vulval cells).
Identifier: WBPhenotype:0001680
Parent terms: is a vulval cell induction variant
